# regulation of organ growth

Organism: Arabidopsis thaliana
Source: Gene Ontology annotations
Aspect: biological process
Evidence codes: IMP mutant phenotype

Any process that modulates the frequency, rate or extent of growth of an organ of an organism.

Genes annotated directly (6):
- AT1G78420 (RING/U-box superfamily protein): involved in, IMP PMID:24045020
- AT1G17145 (RING/U-box superfamily protein): involved in, IMP PMID:24045020
- ADS1: involved in, IMP PMID:24391508
- DA1 (DA1): involved in, IMP PMID:24045020
- IBR5 (indole-3-butyric acid response 5): acts upstream of or within, IMP PMID:26147117
- FMO GS-OX5 (flavin-monooxygenase glucosinolate S-oxygenase 5): acts upstream of or within, IMP PMID:32529723

Further genes annotated to more specific terms (14):
- ORS1 (ORGAN SIZE-like protein)
- SAMBA (valine-tRNA ligase)
- AT5G52155 (E3 ubiquitin ligase BIG BROTHER-like protein)
- GRP5 (glycine-rich protein 5)
- PTL (Duplicated homeodomain-like superfamily protein)
- BB (RING/U-box superfamily protein)
- AT2G41225 (uncharacterized protein)
- ARGOS (auxin-regulated gene involved in organ size)
- AT5G52140 (RING/U-box superfamily protein)
- AT5G52150 (RING/U-box superfamily protein)
- ARL (ARGOS-like protein)
- AT3G47180 (RING/U-box superfamily protein)
- SAP (Transducin/WD40 repeat-like superfamily protein)
- CYP78A5 (cytochrome P450, family 78, subfamily A, polypeptide 5)

Identifier: GO:0046620
Parent terms: is a regulation of developmental growth; is a regulation of multicellular organismal process
Regulates: regulates organ growth
Child terms with annotated genes: negative regulation of organ growth (8); positive regulation of organ growth (7)
